CSNK1D (casein kinase 1 delta)
Homo sapiens, KEA3, HIPPIE library

Content: binding partners from HIPPIE

Interacting proteins (103):
- GJA1 (gap junction protein alpha 1)
- PSEN2 (presenilin 2)
- PTBP3 (polypyrimidine tract binding protein 3)
- TDP1 (tyrosyl-DNA phosphodiesterase 1)
- CACNG5 (calcium voltage-gated channel auxiliary subunit gamma 5)
- KMT5A (lysine methyltransferase 5A)
- AKAP9 (A-kinase anchoring protein 9)
- CACNG2 (calcium voltage-gated channel auxiliary subunit gamma 2)
- RAB1A (RAB1A, member RAS oncogene family)
- CACNG4 (calcium voltage-gated channel auxiliary subunit gamma 4)
- ARFGAP1 (ARF GTPase activating protein 1)
- MDM2 (MDM2 proto-oncogene)
- YWHAZ (tyrosine 3-monooxygenase/tryptophan 5-monooxygenase activation protein zeta)
- HIF1A (hypoxia inducible factor 1 subunit alpha)
- PLEKHA7 (pleckstrin homology domain containing A7)
- KCTD17 (potassium channel tetramerization domain containing 17)
- SMAD3 (SMAD family member 3)
- USP16 (ubiquitin specific peptidase 16)
- KIFAP3 (kinesin associated protein 3)
- CSNK1E (casein kinase 1 epsilon)
- GAPVD1 (GTPase activating protein and VPS9 domains 1)
- ANKRD49 (ankyrin repeat domain 49)
- MAF1 (MAF1 negative regulator of RNA polymerase III)
- NFATC1 (nuclear factor of activated T cells 1)
- MICU2 (mitochondrial calcium uptake 2)
- ATM (ATM serine/threonine kinase)
- BYSL (bystin like)
- ZDHHC17 (zDHHC palmitoyltransferase 17)
- BACE1 (beta-secretase 1)
- PCM1 (pericentriolar material 1)
- RHOJ (ras homolog family member J)
- GLI2 (GLI family zinc finger 2)
- MCC (MCC regulator of Wnt signaling pathway)
- PER2 (period circadian regulator 2)
- YWHAQ (tyrosine 3-monooxygenase/tryptophan 5-monooxygenase activation protein theta)
- FAM110B (family with sequence similarity 110 member B)
- JPT2 (Jupiter microtubule associated homolog 2)
- APC (APC regulator of Wnt signaling pathway)
- SNAPIN (SNAP associated protein)
- DVL3 (dishevelled segment polarity protein 3)
- TRIM25 (tripartite motif containing 25)
- PPP1R14A (protein phosphatase 1 regulatory inhibitor subunit 14A)
- FHL1 (four and a half LIM domains 1)
- BRCA1 (BRCA1 DNA repair associated)
- TP53 (tumor protein p53)
- NOB1 (NIN1 (RPN12) binding protein 1 homolog)
- CTNNB1 (catenin beta 1)
- TRIM9 (tripartite motif containing 9)
- PPP5C (protein phosphatase 5 catalytic subunit)
- SACK1D (scaffolding CK1 anchoring protein D)
- RP2 (RP2 activator of ARL3 GTPase)
- NXF2 (nuclear RNA export factor 2)
- PDE4DIP (phosphodiesterase 4D interacting protein)
- SNCA (synuclein alpha)
- PER3 (period circadian regulator 3)
- PML (PML nuclear body scaffold)
- CDK5 (cyclin dependent kinase 5)
- RIPK4 (receptor interacting serine/threonine kinase 4)
- PER1 (period circadian regulator 1)
- PPM1B (protein phosphatase, Mg2+/Mn2+ dependent 1B)
- PRKD2 (protein kinase D2)
- ATOH1 (atonal bHLH transcription factor 1)
- NFATC2 (nuclear factor of activated T cells 2)
- JUN (Jun proto-oncogene, AP-1 transcription factor subunit)
- SNX24 (sorting nexin 24)
- LRRK2 (leucine rich repeat kinase 2)
- AXIN1 (axin 1)
- TEX264 (testis expressed 264, ER-phagy receptor)
- SMAD2 (SMAD family member 2)
- ZNF618 (zinc finger protein 618)
- CDH1 (cadherin 1)
- MTSS1 (MTSS I-BAR domain containing 1)
- KDR (kinase insert domain receptor)
- LURAP1 (leucine rich adaptor protein 1)
- YWHAH (tyrosine 3-monooxygenase/tryptophan 5-monooxygenase activation protein eta)
- VPS13B (vacuolar protein sorting 13 homolog B)
- CRAMP1 (cramped chromatin regulator 1)
- NEDD4 (NEDD4 E3 ubiquitin protein ligase)
- CRY1 (cryptochrome circadian regulator 1)
- PTPN14 (protein tyrosine phosphatase non-receptor type 14)
- DAP3 (death associated protein 3)
- GEMIN7 (gem nuclear organelle associated protein 7)
- APP (amyloid beta precursor protein)
- KLC1 (kinesin light chain 1)
- HNRNPL (heterogeneous nuclear ribonucleoprotein L)
- HMMR (hyaluronan mediated motility receptor)
- SMAD4 (SMAD family member 4)
- HSPA8 (heat shock protein family A (Hsp70) member 8)
- FAM199X (family with sequence similarity 199, X-linked)
- PTPRD (protein tyrosine phosphatase receptor type D)
- DBNDD2 (dysbindin domain containing 2)
- TRA2A (transformer 2 alpha homolog)
- CRY2 (cryptochrome circadian regulator 2)
- PPP6C (protein phosphatase 6 catalytic subunit)
- ULK2 (unc-51 like autophagy activating kinase 2)
- MAPT (microtubule associated protein tau)
- XPO1 (exportin 1)
- CCNA1 (cyclin A1)
- FKBPL (FKBP prolyl isomerase like)
- DVL1 (dishevelled segment polarity protein 1)
- LNX1 (ligand of numb-protein X 1)
- CSNK1A1 (casein kinase 1 alpha 1)
- CEP128 (centrosomal protein 128)
